phosphatidylserine acyl-chain remodeling
Sus scrofa, Gene Ontology annotations

Remodeling the acyl chains of phosphatidylserine, through sequential deacylation and re-acylation reactions, to generate phosphatidylserine containing different types of fatty acid acyl chains.

Identifier: GO:0036150
Synonyms: phosphatidyl-L-serine acyl-chain remodeling; phosphatidylserine acyl-chain remodelling
Parent terms: is a phosphatidylserine metabolic process
Aspect: biological process
Evidence codes: IEA electronic annotation

Genes annotated directly: involved in, IEA (5):
LPCAT3 LPCAT4 MBOAT1 MBOAT2 PLA2G2F
